SLC38A1
Homo sapiens, Harmonizome dataset Pathway Commons Protein-Protein Interactions

solute carrier family 38, member 1. Amino acid transporters play essential roles in the uptake of nutrients, production of energy, chemical metabolism, detoxification, and neurotransmitter cycling. SLC38A1 is an important transporter of glutamine, an intermediate in the detoxification of ammonia and the production of urea. Glutamine serves as a precursor for the synaptic transmitter, glutamate (Gu et al., 2001 [PubMed 11325958]).[supplied by OMIM, Mar 2008] (NCBI Entrez Gene Database, 81539)

Link: http://www.ncbi.nlm.nih.gov/gene/81539
Set type: interacting protein
Association: protein-protein associations from low-throughput or high-throughput protein-protein interaction data
Measurement: association by data aggregation

Genes (16):
GRIN2C, GRIN2A, CAMK2B, GRIN1, CAMK2A, CAMK2D, HNF4A, NEFL, ACTN2, GRIN2B, GRIN2D, UBC, CAMK2G, TAF1, DLG4, AKAP9
